Organism: Mus musculus
Source: miEAA, GO Annotations indirect mature

microRNAs (34):
- mmu-miR-344d-3p
- mmu-miR-129-2-3p
- mmu-miR-466o-3p
- mmu-miR-466i-3p
- mmu-miR-149-5p
- mmu-miR-539-3p
- mmu-miR-362-3p
- mmu-miR-5101
- mmu-miR-223-3p
- mmu-miR-466f-3p
- mmu-miR-129-1-3p
- mmu-miR-369-3p
- mmu-miR-381-3p
- mmu-miR-410-3p
- mmu-miR-1905
- mmu-miR-712-5p
- mmu-miR-1264-3p
- mmu-miR-590-3p
- mmu-miR-3470b
- mmu-miR-338-5p
- mmu-miR-3064-5p
- mmu-miR-329-3p
- mmu-miR-344e-3p
- mmu-miR-543-3p
- mmu-miR-759
- mmu-miR-374b-5p
- mmu-miR-1192
- mmu-miR-495-3p
- mmu-miR-298-5p
- mmu-miR-3087-3p
- mmu-miR-451a
- mmu-miR-17-5p
- mmu-miR-466m-3p
- mmu-miR-3085-3p

microRNA set: serine-type endopeptidase complex (GO:1905370)
